# positive regulation of cytosolic calcium ion concentration involved in phospholipase C-activating G protein-coupled signaling pathway

Organism: Homo sapiens
Source: miEAA, miRPathDB GO Biological process mature

microRNAs (2):
- hsa-miR-155-5p
- hsa-miR-125a-5p
